Phenotype: abnormal triquetrum morphology
Species: Mus musculus
Database: Mouse Genome Informatics, Mammalian Phenotype annotations of single-gene genotypes
Description: any structural anomaly of the bone in the proximal row of the carpus that has a pyramidal shape and that is situated between the lunate and pisiform bones
Identifier: MP:0030861
Synonyms: abnormal triangular bone morphology; abnormal triquetral bone morphology; abnormal ulnare morphology
Parent terms: is a abnormal carpal bone morphology
Child terms with annotated genes: absent triquetrum (2)

Genes whose perturbation gives this phenotype (1):
- Foxc1 (forkhead box C1): Foxc1<ch>/Foxc1<ch>

Further genes annotated to more specific terms (2):
Sall1 Sall4
